Relations of Homo sapiens NAV1 in MSigDB transcription factor motif sets, through Pathway Commons

NAV1 has its expression controlled by ESRRA; HNF1A; LEF1; REPIN1; RORA; SF1; SOX9; SP1; SPI1; SRF; ZBTB18.